microRNA set: positive regulation of transport
Species: Mus musculus
Database: miEAA, miRPathDB GO Biological process mature

microRNAs (3):
mmu-miR-133b-3p mmu-miR-151-5p mmu-miR-378a-3p
